Factor: TFDP1 (transcription factor Dp-1) (part 3 of 3)
Species: Homo sapiens
Database: GTRD 20.06
Method: at least one ChIP-seq meta-cluster of the factor in the promoter, -1000 to +100 bp from the transcription start site

Bound genes, continued:
SUMO1, NDUFV3, BEND6, PFKFB4, CDK14, B3GALNT2, PMS1, FAM222B, AL157813.1, KIFC2, GLT8D2, PAQR4, PRICKLE3, FANCI, ILDR1, DYNC2I2, ENSG00000124224, AIMP2, RAP2A, ARID3B, ETV2, STON2, CRIP1, ZNF587B, ENSG00000275359,
CASP7, BAG6, AHSA2P, SNAP29, AL161756.1, UBXN11, UBXN2A, PROKR1, STAM, ATP8B3, SCN8A, UTP23, RPL23AP79, UQCC6, ANKRD36BP2, PBRM1, DTWD1, MSH5-SAPCD1, RETREG3, AC008438.2, CTDP1, ENSG00000226074, RSPRY1, LOC100505942, AC017083.1,
SNHG29, C1orf21, ENSG00000231881, GBX2, BLOC1S5-TXNDC5, AP001267.2, PCCB, LDOC1, CEP68, USP12, HLCS, ARID1A, U2AF2, ARMC1, RNU4-1, ENSG00000269755, PFDN2, PWWP2A, PLK1, B3GALT9, ENSG00000254483, SGMS1, AP4E1, ZNF850-DT, ENTPD3-AS1,
ZNF277, MCOLN3, RELL1, ERMAP, LINC01011, NF2, LINC01623, FLJ38576, ENSG00000203706, DNAAF10, ATF7IP, TCF15, PRDX5, NSD1, SLC35F6, TECPR1, TMEM53, ENSG00000272853, AC104662.2, DPYSL2, MIR7-3, C11orf65, TMEM30A-DT, MTR, NFATC2IP,
SF1, USP39, FGF9, NOC3L, CNDP2, XPOT, SBNO1, EPB41, UBR4, SNHG11, TMBIM6, CLTC, ZGRF1, CD164, ENSG00000261147, NNT, SIRT1, MTERF3, EPRS1, ENSG00000281311, COL27A1, WDR1, ADORA1, ENSG00000235910, SOS1,
PFN1, BUD13, IL18R1, CDH24, PARPBP, AC093904.1, SNHG1, SGTA, SPG11, HYCC1, TDP1, ENSG00000282840, DLEU2, ENSG00000223635, ECPAS, PPM1D, APPL1, AC073263.2, ENSG00000230641, TOLLIP-DT, AC008764.6, COPS7A, ACTN4, FAM156A, MAML1,
KHK, LMBR1L, FAM117B, LUZP1, PAFAH1B1, AP001062.2, FBXO22, TSTD1, AC002384.1, BCORL1, DYNC2H1, C2CD2L, AL008638.1, CROT, ATP2C1, USP6NL, ZNF790, SMC2, VPS50, STMP1, CEP83, UBAP2, MIR3621, TENT5C-DT, KBTBD3,
ERI1, AC244453.2, ATF3, PUS7L, ILF2, ADAM15, ENSG00000281501, LRRIQ3, DHRS13, MIR4435-2HG, CNOT8, ENSG00000253552, ATP6V1B2, ARL2, ENSG00000255968, ZNF678, ENSG00000216775, AC087623.2, BHLHE40, FOXL1, RN7SKP192, SNORA26, GUCD1, ENSA, WBP11,
GMPPB, LINC01249, PATL2, PIGA, NAMPT, LINC00667, ARMH3, EIF2B2, LOC100419928, CYLD-AS1, DEPDC1B, MTHFS, HCCS, AC010319.3, ENSG00000261884, ENSG00000226419, BCKDHB, CSRP1-AS1, IRF7, TRAF7, TRIM68, ZNF619, ZMYM5, SMC5, WASF2,
RFX2, RASGEF1B, BRPF1, RAB11B-AS1, SS18, ENSG00000262481, ENSG00000256030, EXOC1, ETV5, HOXA11, WRAP73, ENSG00000226043, BCL2, MYO1C, ENSG00000256591, ROCK2, CLCN3, BAD, FGD6, SEC31A, SNORA50C, MRPL37, PLEKHG5, DCTN2, AC083843.2,
CCDC175, ENSG00000257839, GABRR2, MATR3, SHROOM1, SPAG9, FH, FBXL8, METTL17, SLC2A4, RAF1, Z93930.2, XPO1, AC144836.1, WHAMM, USP54, HNRNPR, HMGA2, DYNLT4, TTC23L, LINC02577, DUX4L18, TREX2, ENSG00000260778, NEIL3,
SDCBP, SPCS3-AS1, AC005486.1, FERRY3, RASIP1, C14orf93, HMOX1, ACADS, MKS1, UGP2, HOOK3, HNRNPK, CSTF3, CCDC28A-AS1, RF02164, PLEKHA6, MLH1, CAPNS1, ENSG00000224897, ZNF174, ENY2, ZNF30, NSUN6, ENSG00000267334, CHEK1,
FCHSD2, NDUFS3, KCTD5, CGN, NDUFS7, LNCOC1, ENSG00000260927, NEAT1, FNIP2, HAUS3, SLC25A13, PDE3B, DEPDC4, ZNF563, BMAL2, ZNF384, EVI5L, ARHGEF6, PPIL4, SYNCRIP, RPL15, CENPQ, ANKRD11-DT, CXXC1, LINC02983,
GTF3C1, GOLIM4, GSTCD, ENSG00000250522, ARIH2, RPS6, UBXN4, RB1-DT, CISD2, ZNF547, C1orf74, SASS6, RADX, MIR4787, TLCD3B, RIC8A, RNF130, SENP5, MIR3178, NCAPH, GLA, EBF4, ENSG00000281348, GADD45A, SLC30A6,
ZYG11A, GDPD5, CFAP119, SRRM1, VEPH1, CCDC110, H4C12, OTUD1, DBF4B, FLVCR1, RPL7L1P8, RHOBTB3, AMOTL1, ENSG00000259251, IPO9, FAAP20, MBD2, LOC124903667, EID1, ARMC2, CNOT6L, CKAP2, ILF3, CLPB, PRDM15,
PHC2, GK, BDP1, FBXO15, MORC1, ARHGAP11B-DT, PIGP, ERBB3, TSNARE1, FAM117A, AC090360.1, PPM1B, CAB39, ZNF274, ENSG00000265818, TUSC3, FOXA1, RNF214, SACK1G, ENSG00000272933, LINC01356, STT3A, ZBTB14, BAIAP3, RORA,
UBR2, MIR320A, PHGDH, AP4M1, CISD3, LOC105371430, ARPC3, ENSG00000228782, LYRM4, IFRD1, ZNF263, ELF2, PSMA3, ZFPL1, LOC124906685, RGS20, SPG21, TRNT1, VAMP4, AC099811.5, ABCF3, C3orf70, AC079834.2, SZT2, R3HDM2-DT,
PIGX, NDUFC2-KCTD14, ENSG00000264538, PPP1R37, RGL1, IRF4, FUBP1, TMEM14A, SPRYD4, CTR9, LRRC59, ATP6V1D, RIOK2, GOLGA8A, SLC25A25, CHCT1, MIX23, DOK1, EIF3F, NSMCE3, AMN1-AS1, ENSG00000255073, WDR35-DT, ARHGAP19-SLIT1, ZNF501,
PLSCR3, SLC25A3, SMAD5, PRKAB1, FRAT2, ADNP, DHFR, AURKA, ENSG00000232332, SMIM2-AS1, TUT7, LUC7L3, EFHC1, AL023803.3, MGST1, NRP1, ENSG00000259577, RN7SL160P, SLC16A1, ATP5MK, MYCN, TCHP, ARHGEF18, IMP4, HRH2,
CDYL, RRP15, HSDL2, SLC25A16, ORAI1, SIPA1L3, ZDHHC23, DDX59, DDN-AS1, FSD1L, ATP2A1-AS1, CYTH2, THBS4, MLLT1, PLD6, RBM11, LRATD2, ERAP1, ITPR3, MLH3, PEDS1-UBE2V1, SLC31A1, SPPL2A, PACS2, TOMM7,
TIMM21, INPP5B, ENSG00000273257, STT3A-AS1, ABHD4, ENSG00000282381, ANGEL2, TTC21A, NUTM1, SSNA1, GFM2, GNG4, LACTB2, FANCG, RPUSD4, GARS1, LINC01252, SEC1P, ECH1, CEP57L1, FBXL14, LYN, TJP2, RPP14, SEMA5A,
PARP2, TIMCC, CIAO1, CPLANE2, MBOAT7, PCBP3, ZBED8, RBL1, PDE4DIP, DACT3, GALC, DBR1, AC079305.1, DARS1, PLEKHG4, TRAF2, SOX14, FAM76B, EVI5, CBLN3, CCPG1, ENSG00000272662, SRM, ENSG00000257921, MANEA,
ACTN1, DENND2D, HAUS5-DT, TRMT10B, TNFRSF10A-DT, SPECC1, MIR5696, AP000547.3, ENPP4, NSD3, INTS4, GBA1LP, MAD2L2, ENSG00000257327, KIAA2013, WRAP53, ZNF821, ZNF514, TDRD7, RSPH14, NOP14, HRK, PAGE2B, STMN3, FOXJ3,
DDX21, ENSG00000268400, SEC63, ATP11A, SRP68, KIF4A, NIPA2, CA5BP1, RNASEH1-DT, SUGT1P4-STRA6LP-CCDC180, TMEM87B, Z82244.2, HDAC2, MYEF2, BTBD19, NANP, FLG-AS1, TSSK6, ARAP2, GNAZ, REEP3, CCDC14, SREK1, TSPAN17, CCDC59,
UCP2, TEAD1, VARS1, ZC3HAV1, SDCBP2-AS1, ENSG00000254929, TP53RK, SYS1, LOC93429, CREB3, ENSG00000213904, ENSG00000225302, FAN1, ASAP3, LINC02608, TRAPPC4, MDH1, H3-3A, CBX7, TMEM205, ENSG00000238279, FAM217B, MEX3C, AC051619.8, PPP1R14B,
CCDC159, MICAL1, UBA2, KDELR3, NSMF, AL161772.1, IRF2BP2, PDIA3, RIBC2, ZBTB32, KIAA0319, ABLIM1, HGSNAT, KCTD13, AC118553.1, UBTF, PKD1, LRRFIP2, MARS1, CBL, ZCCHC8, GPR37, TWF2, DIXDC1, TADA1,
TTC39A, ENAH, RAB7A, CIP2A, THAP5, CHMP3, LRRC14, SRSF10, SLC4A2, BTBD3, GLI1, CSNK1G2, REEP1, ZNF346, CCDC163, SNAP25-AS1, DIP2C, POLR2L, MIR3613, RECQL5, PIERCE1, POU3F2, BRPF3, NAGK, FRG1,
RNF167, LINC00662, QSER1, RUFY1, CREBRF, RNA5SP304, PKM, R3HCC1, AL359397.1, MIR378A, BANF1, ENSG00000230091, TXNDC11, LOC105374042, YTHDF2, EFHD2, ZNF107, SLC25A28, PCK2, CTSL, RAG1, HMCES, PNO1, MSANTD3, AL031665.2,
ATN1, DDHD2, IL1R1, ALG3, ERAL1, LINC01970, SEMA3C, RANGRF, SEC22B, BAX, SRSF6, ZNF581, ENSG00000255966, RAB35, PEX3, TYW2, BCL2L12, GDA, LCORL, GTF2A2, JAKMIP1, PPP6C, SFXN4, NR2F2-AS1, MALAT1,
ASF1A, GPR137C, HMGB3P22, SPIN4, EXD1, TEDC1, ZMAT5, AATF, LYRM2, CCNDBP1, ENSG00000260093, ALG5, SNORD58B, FMNL1, H1-9P, CNTD1, FAM222A-AS1, ESS2, ACVR1, PRKCSH, VTRNA2-1, TTL, PAX8, GALNT10, RTN4,
SYNGR4, PRMT3, ABHD17B, PAK1, CRCP, AP1S2, TTC12, ENSG00000244879, SLC39A9, SACK1D, CABYR, GOLM2, GBA1, DNAJC13, CIMIP6, LINC00665, RAB8A, BZW1, KYAT1, SLX4, ATP6V0E2, TARDBP, PSIP1, UBXN2B, ENSG00000228791,
PMS2P3, RRM1, TGDS, SLFN5, ENSG00000271443, COX15, ZNF746, SQSTM1, PFDN4, H4C1, TMEM123, ENSG00000260572, FHIP1B, NOL11, USP53, EHD2, PLGRKT, SCML2, ZNF551, METTL25, LINC02901, XRN1, BROX, SEC22A, MIR4512,
CIAO3, DICER1-AS1, ENSG00000278013, NHSL3, ELP5, MDFIC, LINC00881, DDX39B-AS1, ENSG00000198211, ZNF398, USP32, RBFA, TOP2A, BCL7B, B4GALT7, SH3D19, RYK, CARD8-AS1, WWTR1, MELK, USP37, CCDC146, KHDRBS3, GCAT, MAPKAPK3,
POLR3B, USP24, FHIT, ARHGAP33, SGO1, MAGI3, IAH1, SNAP47, ENSG00000137843, TRIP10, EIF4ENIF1, SAP30BP, ENSG00000263620, AP3D1, GLMP, CDK5RAP2, KREMEN1, ENSG00000259215, BNIP1, PTGES3L-AARSD1, VPS35, RGL2, GNA11, SSU72-AS1, CUTA,
CSTPP1, HELZ, WDR5, OLA1, MED24, CRAMP1, LINC00466, CEP104, ARG2, SUV39H1, RBBP9, CAND2, KLHL26, TXNDC16, CCDC127, TIMM44, CCDC47, PPP2R5E, PATL1-DT, GLYR1, CLK4, AL365436.2, MECOM, TCP11L1, ALDH5A1,
CYSTM1, ENSG00000280671, ENSG00000181222, COPS4, SCAMP1, LOC124902769, TRABD-AS1, ZGPAT, N4BP1, SPPL2B, ATP1B3, EIF5A2, TCTN2, MCM6, CCNH, TRIM27, ATG5, BOLA1, CHRAC1, C2orf42, AP001269.4, PCNP, MND1, ENTPD5, MTHFSD,
TMEM170B, NUDT6, ENSG00000268858, OTX1, HERPUD2, ENSG00000283563, PLCD1, SAXO2, ARHGAP31, SNRNP200, C19orf48P, COX10-DT, EZH1, ARPC1B, PAFAH1B3, FANCM, ATP5MC3, OXSR1, PRANCR, ARIH1, EIF4A1, HCG27, TMEM11-DT, ADK, COP1,
TEX30, CDPF1, NUDT1, TXNDC9, ERCC8, COG7, MRPS18A, PPM1G, CASK, SLC38A2, EZH2, LMTK2, RN7SKP175, USP21, LINC02747, INO80B, PABIR3, AHI1, ENSG00000258311, YWHAB, PRR11, TCEANC2, RNF113A, HYKK, IFT70B,
DESI1, PALLD, METTL2A, SLC67A1, DPH6, UQCR10, GALNT11, LIME1, ZNF329, HSD17B7P2, PLCG1, RRP12, DCAF6, ENSG00000232412, IDH1, SHOC2, ERICH6-AS1, CBX1, ANKRD24, GPR19, RPS6KA3, STK11IP, MYORG, TTK, R3HCC1L,
PNP, NLRP14, ATP6V0D1-DT, COQ8B, TGFBR2, UBE2Q2P1, PPP1R7, RN7SL521P, ANKRD13C, LZTFL1, ENSG00000237753, C6orf141, TERF2, POGLUT1, GOLGA7, LOC124900193, RNPC3, SNHG31, DDX10, PYROXD1, COMMD4, ENSG00000280426, PPAN, PCBP4, CKLF-CMTM1,
ADAM19, SVOP, KMT5A, HOMER1, SELENOK, ITFG2-AS1, HLTF, ULBP2, AP000781.1, AC009403.2, ARMH4, CENPT, WDR76, AC017100.1, ERGIC3, ENSG00000260729, PITX3, GAREM2, MLF1-DT, CIT, HTRA2, SLC12A4, PLEKHA3, TUBGCP6, SEC61G-DT,
MYBL2, ENSG00000272896, CDK6-AS1, VRK1, PIH1D1, ZBTB25, AL161729.2, LRRC42, HDAC11, DYNC2LI1, HAUS8, ARNT, TDRKH, ZDHHC12, LHX4, TAB3, C6orf62, FAM47E, ZNF253, ZFP69, TMC1, ADRA2B, ZNF84-DT, HEXA-AS1, TANC1,
ENTPD4, SIRT3, BBS9, SNORD12C, FUT9, ZBTB21, AL135905.1, FIS1, CEP128, ENSG00000260352, HMGCS1, SNRPD3, ZNF829, APOBEC3B, ZNF653, LIN7B, ENSG00000259171, EPM2A, PROCA1, DHCR7-DT, ENSG00000261067, ENSG00000258881, CHCHD2, NEMP1, NUFIP1,
ENSG00000245904, MACROD1, SF3B4, RMI1, KCTD14, WBP4, ZNF77, RPS25, GATAD2B, KRIT1, TAF1B, TMIE, PPP2R3C, CRTC3-AS1, USP43, HLA-DMA, CCDC71L, C11orf71, C12orf76, ARL6IP6, LAMTOR2, AL158835.2, IGLV1-51, CENPU, HADHB,
RAVER2, ENSG00000236153, RBPJ, ZCCHC17, SLC35B3, INIP, RPL22, LOC729732, KCTD7, PRKAR1A, PSEN1, PPIB, CD55, AP3B1, KIAA0319L, TNKS2, DCAF15, ROR2, RBM33, ANP32B, ZNF783, C3orf86P, AC074135.1, SNAPIN, TCEA1,
HBS1L, ENSG00000280129, MCM3, ZMYND10, TADA2A, MCU, NIN, KCP, C11orf24, LINC00365, TOR4A, TLN1, HLF, CS, VTRNA1-3, SUGT1P1, METAP1, PRKAA1, NKIRAS2, ELMO1, SLC30A8, NXPE3, RBBP8, ATP9B, BBOF1,
DELE1, FMNL3, ASXL1, SCAMP4, PRCC, HERPUD1, ENSG00000214439, ENSG00000248092, ZNF627, METTL23, YTHDC1, NONO, AC079949.2, ENSG00000269646, ZFP1, WASL-DT, GSR, MAEA, NUP210, KDM8, FOXP2, AFTPH, SPTAN1, FAM227B, NELFB,
WSCD1, MRPL51, ECI1, LSM12, ATL1, DCTN3, ATP2A3, CCDC138, C7orf25, SSBP2, ACOT9, TRNAU1AP, AC004895.1, FAM174B, MIR449C, LOC124904631, CDC42SE1, ENSG00000260678, SLC25A17, RPL32, TXNRD1, AAMP, STX18-AS1, EWSR1, CBX6,
NAIF1, ENSG00000237054, ZDHHC6, GRK5, ENSG00000148362, LMAN2, ZNF7, TMEM175, DYRK2, ZC3H18, NUDT3, EFCAB11, HCG9, COL1A1, CCDC30, SKAP2, DIP2A, AK2, BRAT1, AC013565.3, ENSG00000259522, AXDND1, PACSIN3, WDR87, UBR7,
ERVE-5, OSGIN2, RCC1, NCR3LG1, VCPIP1, PNKP, CHCHD3, COPA, BHLHE41, SRFBP1, FGFR4, ENSG00000247199, ATRX, TBXAS1, BCAT2, MKNK1, GMDS-DT, ENSG00000237947, RPL14, SLC1A5, AC245052.1, ENSG00000279840, SNHG33, PSMA6, EXOSC5,
ZNF214, C16orf95, EPHB6, ARHGEF16, RANGAP1, XPC, PPIL3, EIF4H, EOLA1, MIR6090, ERLEC1, EIF3E, BSDC1, FAM13A, ENSG00000254692, MIB1, NUP85, PRMT1, AL731577.2, NOPCHAP1, GGH, FLJ30679, PRKAB2, AGMO, ENSG00000279119,
DNAJC3, MGME1, MSANTD4, JAG1, ADAT3, MIMS1, IRS2, DUT, CADM4, CRPPA-AS1, KIFBP, GMNN, AGFG2, H2AC16, CARHSP1-DT, PGK1, CDNF, TNFRSF1B, PTHLH, SNHG28, CYP1B1, ERN1, AC048341.2, MST1R, H1-4,
SNORA16A, CST9, EPM2AIP1, ENSG00000255439, ST20, ASF1B, ZC3H15, ZNF430, TCOF1, DMRT2, ENSG00000275674, UTP25, POFUT4, INCA1, COSMOC, KLHDC3, ACOT13, PRDM4, PPP1R14B-AS1, HCN3, SLC25A14, ADCK2, TIMM22, RELT, YKT6,
ENSG00000280607, NUP98, SSB, ETS1, ENSG00000279742, CLCC1, LAMTOR4, SPR, G6PC3, RHBDD3, CDKN1B, RBM14, ENSG00000249679, MEF2C-AS1, TSNAX-DISC1, CLIC1, GARNL3, RSU1, COQ10A, BLOC1S2, CCDC124, PPARA, PRIM1, H2BC27P, MIR4999,
DCAF7, INKA1, G6PD, STX11, AMDHD2, AC121761.2, XPO4, HNRNPLL, AC007563.2, LOC105372165, YOD1, SNX25P1, RN7SL525P, ASAP1, AC015911.2, PVT1, TMEM150A, FAM228B, ENSG00000236021, HCG25, SNRPD2, PRELID3A, TMX3, RFC5, CDC42,
PRIM2, ZNF703, GABPB2, PIM3, EIF1B, ENSG00000271741, SP3, AL662844.4, GLUD1, ACTMAP, NIP7, ANKRD18B, ZNF789, HERC1, NPDC1, SRSF4, PHF5A, PKN1, POLR3E, TSC22D1, REL, ZCCHC2, ARPP19, RIF1, ENSG00000259053,
GEMIN6, FASTKD1, CCDC88C, TMEM218, NAP1L4, ENSG00000259060, ENSG00000279799, RMI2, MNT, TAP1, TICRR, ATF7, SHMT1, CEACAM7, STAG2, BORA, GSS, PRICKLE1, ATAD3A, TBX6, RAP1B, GTF2H4, ENSG00000235084, ENSG00000233797, THADA,
ENSG00000280440, PCGF5, ABHD11, MTA2, RBM4B, FAM76A, MCM9, LINC00240, ZDHHC4, ANTKMT, NARS1, DRC4, HNRNPD, MSL3P1, EDEM3, ENSG00000231711, MRPL20-AS1, LRCH4, CCDC125, MAP2K1, ZFAND5, AC092720.1, CALCOCO1, RARG, G2E3,
FRG1BP, EIF1, LXN, NABP2, ICA1L, ENSG00000259595, FAM230C, AL021878.2, ENSG00000225422, PCAT19, PIMREG, CDK10, EIF2AK2, CLEC16A, RPL11, USP48, SNX1, EPDR1, RAD18, ZNF24, ENSG00000227671, AKIP1, LINC02610, ACAD9, GLTP,
GNS, CLGN, CLK1, NFE2, SELENOOLP, PSMD14-DT, STAT3, ZNF672, SLC25A24, LOC124901405, PHACTR4, CTPS1, SEMA3G, SUMO3, CIRBP, EIF3H, TEX264, ZNF567, RIC1, RC3H1-DT, TMEM11, VMP1, MED21, DNAAF3, XRCC5,
OSTF1, UNKL, ID2-AS1, SMIM19, CFAP99, CCT7, SEPTIN7-DT, NDUFC2, ST8SIA5-DT, SLC27A4, ENSG00000279259, HARBI1, KLHDC4, TM4SF1-AS1, TBC1D23, GNB1, LYSMD3, CDKN2D, RTTN, GGA1, PDLIM7, ZNF395, MAML2, TPD52, ZNF530,
CCNF, DNAJC4, ALS2, FSTL4, FRMD8, RNU6-92P, ZNF84, TFAP2A, MCRIP2, SLC41A1, ZBBX, AC016027.1, MPC1, CDKN1A, IPO8, LOC105369147, FAM133B, DZIP1L, AC021188.1, LINC02800, GSTM4, PDCD6IPP2, CCDC191, ENSG00000235790, MRPL46,
AC007029.1, CSRNP1, FGF12, TMEM129, LINC02985, MAGEA1, ERGIC2, PPM1M, SNAPC4, TK2, BFSP1, DERL3, ENSG00000256825, ENSG00000203441, PIGF, RNU4-2, MAP3K7, RAD9B, ZNF669, SRP14, EIF1AD, SLC2A11, RPL18, ETAA1, DNAAF8,
ALDH3A1, PIBF1, SPEN, AC127002.2, MTFR2, CCHCR1, HEXIM2, DOCK5, SLFN11, ENSG00000256128, PSMA2, AC124067.4, TAF15, NELFE, GINS4, GCN1, CHSY3, ENSG00000260219, CKB, PFKFB3-AS1, SDHAP3, RAD51C, FAXDC2, RPS11, POLR3K,
ENSG00000283403, ZNF767P, AC078846.1, ENSG00000231154, RAVER1, ENSG00000251161, CEP162, LAMA3, ORMDL1, KLHL27, ENSG00000272556, SELENOI, TRA2B, NFIB, NRGN, SUPT5H, SVIL, L3MBTL2, ZNF491, DHRS12, IZUMO4, SYNGR3, DERA, UNC45A, EMG1-1,
ANKHD1, PODXL2, SAMD10, TOMM5, CNIH2, CCDC9, UTP11, DMGDH, AGPAT1, RPS2, TNS2-AS1, RNFT1-DT, MLEC, ZNF410, SDHAF3, AC008622.2, TARS2, MEIS2, AC079305.3, MYO18A, ENSG00000279753, AC020659.2, MFF, ENSG00000278334, ZNF16,
ENSG00000228201, ZNF432, IFT38, YWHAG, LRP12, SAP30-DT, SPRED1, LRRC37A3, ARMC7, MTX3, NKRF, AC009961.1, ISY1, WDR83, HROB, RPS21, MYBBP1A, NCAPG, HCG18, CHLSN, HEY2-AS1, RUVBL1-AS1, ABHD12, KIF18B, GGT1,
PDCD4, CTBP1, HINT2, ARFIP1, NCKIPSD, AL160291.1, ZNFX1, MAN1B1-DT, H4C13, RAD23A, ZBED3-AS1, POLR2C, GSK3A, ZBTB33, UHRF1, NRL, MAZ, BORCS8, FBXL17, SPEF2, METTL18, ATP8A1, RPL3, CREB3L2, KMT2E,
CDS2, ISCU, AL513320.1, PELP1, TNK1, AHCYL2, SERGEF, PKD1L2, CNBP, SCG3, TUBA1B, MPV17L2, ALDOA, LAPTM4A, TMX4, NACA, ATP6V0E2-AS1, STXBP6, KIF1B, OXCT1, AL137856.1, MRPS18B, HEMGN, OSCP1, ACCS,
THEM4, KPTN, GZF1, LTA4H, SHF, SHQ1, CAPZA1, IKBKG, SMUG1, PMS2P4, WDR70, SETD6, TTI1, RNF145, ARRDC1-AS1, RFESD, ZNF709, HTATIP2, CCNO-DT, ENSG00000256028, CNOT12, IMP3, YBX2, SP5, DNAAF4-CCPG1,
NDUFV2, IER5, LEPR, C7orf57, ENSG00000204685, VAMP1, QPCTL, AC012358.3, ZMYM3, BICD1, DNM3, THAP12, ARF1, CLTB, POLG, PMM1, ENSG00000214900, DHPS, AP002433.1, KDM4D, C12orf60, LYPLAL1, MAST4, ENSG00000225760, VHL,
QTRT1, KIF5B, RPA2, CRK, ST8SIA5, RNF139, POMK, MGAT5B, RAB40B, STRN, TRIP4, ENSG00000273184, GPAA1, ADCY1, SRRM2-AS1, ENSG00000226803, TBC1D8B, TXNDC17, CDADC1, SDK1, TSR3, GTF3C2-AS2, ZNHIT3, H2AC11, DCP1B,
CD58, CLSPN, PPP1R10, NUCKS1, MMAB, ABCB10, TNFAIP8, SKA2, MED10, B4GAT1-DT, MED23, ENSG00000224078, AKIRIN2, AL031432.3, RNVU1-19, PKN3, RAD51B, PARP16, MIR762HG, OTUB1, B4GALNT1, NBPF12, USP2-AS1, KDM7A, ADCK5,
JMJD6, ZNF28, HOOK2, LTV1, NCOA2, MIR1289-1, SRP9, ARFGEF2, BRI3, TRAPPC12, NEK2, CLTA, FOXD1, PIF1, PDHA1, AC022509.3, DNAH6, RMP64, FASTKD3, ENSG00000281010, MAPT, ALYREF, PIR, ENSG00000205622, SLC52A3,
CMC1, AC069185.1, C15orf61, MRPL49, NDRG2, DIDO1, SLC9B1, FGD5-AS1, NAMPT-AS1, AL354892.1, C9orf43, POLR2J4, LAMP1, ENSG00000188002, PIP5K1B, MAP4K1, TMCC1-DT, MED20, ENSG00000272104, MAP3K20, GVQW3, ZBTB20, ENSG00000282996, OARD1, SMAD3,
GPC3, WDR62, UBE2O, WDR37, GSK3B-DT, DHRS7B, LTN1, CDV3, ENSG00000258325, TRIOBP, RNF227, KIAA1586, KHDRBS2, PERP, ZMAT1, MRPL34, DNAJC9-AS1, ENSG00000274922, C11orf91, ZNF496, FAM221A, STIMATE-MUSTN1, CCNL1, ENSG00000263063, SART1,
EFNB1, CAPZB, SNX24, NMRK1, LRP3, NAGLU, SLC41A3-AS1, MYO5B, ARL3, TMEM147-AS1, SNF8, FALEC, HOMER2, FARP2, NPM1, HSPD1, CCDC88A, HIGD1A, HSF2, HSPA13, TIMM8A, SFR1, HNRNPM, RACGAP1, ZNF584,
CHCHD5, CCAR1, DCPH1, THRAP3, RASSF1, CCT8, LSG1, GYS1, RNASEH1, TP53BP1, SUPT6H, RC3H2, AC018761.2, ZNG1A, ACLY, MAP3K9, MRE11, ATG2A, NAP1L1, CLYBL, SLC26A6, ENSG00000272525, AC022784.3, JUND, ZDHHC9,
RPL27A, NCLN, STIL, NDFIP2-AS1, NAPSA, GUCA2A, ENSG00000169084, ENSG00000245958, SNW1, EGR1, ENSG00000267314, COBLL1, ENSG00000254363, RNF14, ITGB4, AZIN1, NDUFAF6, ABCE1, SUGT1P3, H2BC15, CSTF2T, SLC38A6, RNF43, GDNF, ZIC2,
GMFG, MARCHF7, AKT3, MRRF, SKA3, UBE2R2, PNPLA6, RNF11, PPP4R3B-DT, GLG1, HSF2BP, LOC791091, MRPL17, TMEM263, NCAPG2, MIRLET7I, BAG3, ZNF451, ENSG00000149557, AL359711.2, AL451042.1, PPM1F, MIR22HG, CFAP263, EFCAB13,
PHLPP1, CHPT1, GTPBP1, ILRUN, SNORD84, BZW1-AS1, MOB1A, CNPY2, NUDT16-DT, ENSG00000228327, PIK3IP1, TP53TG1, AC087392.5, PRPF38A, CUL1, MRPL48, ENSG00000230530, RUSC1, PTGES2-DT, ENSG00000280161, ZNF652-AS1, MRPS34, CYB5D1, GRWD1, SRP19,
ENSG00000276805, H4C11, ALDH18A1, MIR301B, ENSG00000266149, C6orf136, CFAP58, ZIK1, TUBB, KCNH1, LRRC28, ENSG00000233806, MRPS25, SORBS2-AS1, TIGAR, DDX41, HACE1, LRIG3-DT, GAS6-DT, KCNH4, NT5DC2, PPP1R3F, SERPINI1, TTF1, DPM1,
SLC25A19, AL158152.2, UBE2F-SCLY, PANX1, IFNGR1, TCAIM, TLE1, SPECC1L-ADORA2A, C2orf15, SNORD54, SCAND1, LMNB1-DT, SEC14L1, HSPA6, ENSG00000203546, MBD3, ATAD3B, ARK2N, CR1L, ZNF217, MIR4472-1, BLVRB, SYCE3, TRIAP1, HDAC4-AS1,
TECPR2, GPBP1L1, ZSCAN5A, IFT140, ADPGK, SYCP1, OSER1, CMTR1, MIR3936HG, ATG4C, PABPN1, ENSG00000197182, UBE3A, TMED3, PRMT5-DT, ODC1, TRAPPC6A, SLC5A2, FPGT-TNNI3K, AL590714.1, BCL6, RTCA, LINC01756, ENSG00000229715, MMACHC,
SFT2D2, INTS2, Z94721.1, C1QTNF6, MILIP, CCNB1IP1, EMSY, THAP6, PRPF6, ZCWPW1, PNPLA2, FAM110A, SNX10, DHX34, ENSG00000270673, AMDHD1, MIF4GD, ZHX2, FANCL, CNEP1R1, PABPC1, DR1, RNF213-AS1, RPL8, DRAM2,
ENSG00000272752, ZDHHC5, SRGAP1, HSPA2, ATP5MC2, HSPBAP1, HYAL3, COA3, RAB33B, ACAD8, ZFX, CDC25B, LINC00471, CNOT3, MARCHF3, ENSG00000254678, SEPTIN7P13, INTS6, CAPG, ADGRF3, WBP2NL, EIF2B3, ENSG00000267268, ENSG00000260342, TZMP1,
CLIP2, SLC35F3, PPM1E, TAF6, DNAJA3, ADGRB3, SYCP2, WEE2-AS1, GTPBP6, ESYT3, CDK12, RSAD2, STAT1, RAPGEF1, AC008443.4, LNPK, B2M, CRYBG3, LANCL1, H2AX, AL672277.1, EMP1, BRWD1, PI4K2A, LRRC46,
VAC14, SMC6, RAB11A, MYLK, COA1, C17orf58, SOX2-OT, COX8A, PRPF4, SELENOW, PLS1, HERC3, ZNF22-AS1, ICE2, AHCTF1, WWC1, PTPRG, MTHFR, PITPNA, SCAF11, POLR2E, POLQ, RNASEH2C, CHD4, NEO1,
ELMOD3, LOC101927993, TBX1, PRKAG2, GAS2L3, FOXK2, ENSG00000243479, TMEM14B-DT, ENSG00000253603, MOCS2, DNMBP, FZD8, CENPH, RPS4X, ATG3, ARL13B, ENSG00000272269, DNAAF4, CASP8AP2, LINC01436, SLC39A13, ENSG00000238221, CCNE2, ENSG00000256100, BTF3,
SYCE1L, CCDC66, OTUD7B, BRD2, RAB5IF, PRKG1-AS1, PABPC4, CCM2, KLF11, SCO2, ABCB7, MAK, NUTF2, ARHGEF10, INAVA, RPS6KA1, EXOC2, KSR2, KLF5, UTP15, HACL2, ZNF674, CDKL1, RPS8, JMJD8,
ING2-DT, CASP2, LINC02321, PRPF39-DT, ELOF1, AL139412.1, SPAG6, TMEM179, MAPKBP1, TTC28, C2CD3, LITATS1, CRBN, TMA7, AL451085.1, ENSG00000237276, GLIPR1L1, ENSG00000231188, AP000347.2, SCYL2, FOSB, ZNF487, KXD1, ARNT2-DT, ME2,
MGAT3, GPR63, FAM151B, ASH2L, GNPTG, FHOD1, AC025766.1, WASHC5, AC245014.3, NKAPD1, ERC1, AFMID, RIC8B, DDX19A-DT, NUBP2, RNF44, ZNF714, REL-DT, PLD3, SEH1L, AHCYL1, GLYCTK, ENSG00000230866, ISG20, ENSG00000224807,
HSD17B4, TUT1, PDCL, ITGAE, RAB22A, MAP3K13, PTP4A2, SLC35D4, TTF2, VCF1, ZNF227, MAGIX, GSTO2, PUF60, C5orf34, CNST, CDC20B, IREB2, AC006299.1, AC145124.1, ZNF33A, SYP, CRYZL1, NFKBIZ, ENSG00000257303,
MELTF-AS1, MRPS23, ENSG00000280177, RORA-AS1, DENND1C, SPIDR, MRPS30, CFAP58-DT, TMEM161B-DT, SHOC1, LMO7-AS1, ADRM1, HOXA10-HOXA9, NDUFS1, CARNMT1, JMJD1C, PAK4, TUFT1, GTSE1-DT, ABHD5, RAD21-AS1, ENSG00000268750, CFAP418, AC008572.1, OXNAD1,
PGAM5, MYL12-AS1, CDR2L, TAFA2, FBXO34-AS1, DDX43, ATXN1L, C5orf22, RNU7-27P, AC084871.1, HAUS5, DNAJC24, ENSG00000272772, HNRNPA1, LINC01342, RAB27A, ATPAF2, PPAT, ENSG00000111780, RPL4, ENSG00000226200, CPEB2, CENATAC, SERPINB8, ENSG00000270024,
WWC3, AMMECR1, RASAL2-AS1, LINC00472, CHROMR, CDC73, ACVR2A, SKA1, LINC01972, TMEM39A, VPS4A, ARRDC2, TMEM14C, BTK, ANKLE2, SAMD4B, SLBP, SNRNP25, DNAAF5, ESPL1, REPS1, STX3, NEMF, RNU2-63P, ENSG00000169093,
PLOD2, C1orf210, SLF1, SORBS1, SNORD27, ADGRG6, DHCR7, ENO1, GLIPR2, HNF4A, TMEM258, EFNA1, ENSG00000258704, JMJD4, ENSG00000139323, PSMA8, HDLBP, AC073896.4, PDCD6IP, ZNF726, ACAT1, TMEM168, CWC27, ENSG00000237301, ARF3,
MATN1, CASC11, ZNF622, RGS5, NPHP4, SMG9, CERS6, UGT8, EPS15-AS1, HMGB3, ENSG00000260000, ZWINT, CDC6, RRP1B, GMEB1, JPT1, RPS6KB2, ENSG00000260430, SNHG17, ENSG00000206828, MRPS27, ETFA, FRMD3, TIGD4, LOC122526780,
GCNT1, UQCC2, FEN1, KCNJ2-AS1, ZNF507, GNPAT, PKD2L2, UBE2S, DNAJC14, DDI2, ZNF568, MFHAS1, ZNF713, FBXL9P, ENSG00000268061, ADAT2, BBS7-DT, CASP3, TUBGCP2, ENSG00000176912, KIF2A, IPO5, LOC100652758, SLC36A1, ENSG00000273961,
CDR2-DT, LNPEP, PPIP5K2, ENSG00000279114, SNORD25, EI24, TMEM201, TMEM14B, IGLV6-57, TMEM170A, AKAP17A, EPB41L2, ITFG2, ZFAND2A, RGS9, LRWD1, RAPGEF5, NOS1AP, AC105137.2, ARHGAP26, ZFP62, BLTP1, ZMPSTE24, FBXO34, LOC124904695,
SLC38A9, ATXN7L3B, ZNF500, PHF3, CFAP65, ATR, EFCAB7, ZNF425, ZFHX3-AS1, GABARAP, AHCY, SRSF1, MIR4482, ENSG00000267383, ANAPC2, MIS12, CBX3P2, ATAD2, XNDC1N, SNAPC2, AC007663.3, ZNRF3, TPI1, RSL1D1, RAD21,
LOC730098, MIS18BP1, ATF5, MNAT1, TAF12, ANKS6, BLTP3B-DT, TMEM128, SPEN-AS1, NIPSNAP3A, UBR3, MEAF6, ENSG00000274760, SCOC, AP001267.1, DDOST, CACYBP, ENSG00000240875, MOCS3, PTENP1, UBE2Q2, B4GALT6, PRELID1, LMCD1, RAB11FIP2,
SLC26A2, NPW, ENSG00000264772, TTC17, ZNF232, FAM53B, MPZL2, AL358473.1, RDH10, ANKRD17, ENSG00000238132, CD2BP2, RCOR3, RNF157-AS1, SLC7A1, SAE1, ING2, SLC45A4, LOC105369728, HES6, FECH, COQ7-DT, MIR17HG, ZNF658, PRKCI,
CD82, HTATSF1, FAM199X, CNTNAP2, DDX50, WARS1, AC012615.1, RANBP10, WASHC3, SAMMSON, ANKRD46, UBL7, HOXB5, RN7SL3, COQ4, AKR1E2, ENSG00000260735, AC073389.1, SNTB2, PITPNA-AS1, DNAJC10, KANSL1, TLL2, RCAN3, MAP7-AS1,
TMEM208, ATF7IP2, GALNT1, ZNF76, OXA1L, ENSG00000228432, PRPSAP1, MRPS35, ENSG00000282827, ZNF12, BOD1, LINC03100, KAT5, SNORA78, CREB3L2-AS1, GALK2, PDRG1, OSBPL10, PEDS1, SPATS2L, CLN3, TRIM39, TNFSF10, APH1A, PAQR3,
EXOC4, YIPF6, GID8, SECISBP2L, NECAB3, SOCS7, NEK2-DT, DUSP14, PI4KA, TSTD3, PIH1D2, AC119868.2, EED, AKAP13, ENSG00000236200, ENSG00000283577, N4BP3, LOC101927259, NAGA, TRIM41, ISOC2, TMEM198B, SF3B1, TGFBR1, ICAM4-AS1,
VPS72, MEAK7, MTTP, RAD1, AL022313.2, MZT2A, NBPF11, SPATA41, EXOSC2, AURKB, MOCS2-DT, MIR6853, C12orf43, PKD1P6, DAZAP2, RMND5B, CBX8, ZFP69B, ENDOV, MAGOHB, ING3, CFAP97, AC027031.2, LRP6, SPC25,
GPX2, BCL2L11, B3GAT3, NHLRC3, ARID4A, ALDH4A1, M6PR, ANGPTL6, TLE4, KIF21B, TBC1D4, WAS, ENSG00000272980, ICE1, PET117, DMTF1, EIF2B1, ENSG00000267059, SAMM50, EIF4G3, UNG, DLG2, TFDP2, SCMH1-DT, LHX2,
HMGN3-AS1, ARHGAP4, KRT18, RABGAP1L-DT, CSPP1, ZNF280C, NME1-NME2, AC005342.1, ENSG00000260742, MTERF1, STIM2-AS1, C4orf33, LARP4B, AL136131.3, BOLA3-DT, MYO5C, CSTF3-DT, HIST1H3B, PITPNM1, EPB41L3, RNF126, AL008635.1, UBE2E3, LINC01962, MIR3180-4,
BRD3, POFUT1, CWF19L2, ENSG00000228015, ZNF521, RNF115, CAGE1, LNCATV, LINC01149, TTPA, SUMF2, DNAJC25-GNG10, GPRC5A, MTRFR, SFI1, DSCC1, PDLIM3, ENSG00000268595, ZCCHC18, FAU, NMI, HS1BP3, DNAAF19, RTBDN, SMPD2,
IBA57-DT, ELP3, ZBTB35, WDR12, TMEM230, AC020765.2, HMOX2, ANKLE1, RBL2, TEF, YY1, GOLPH3, DDX18, TOM1L2, ATP5F1D, ZNF594, EFEMP2, EEF1A1P23, ANAPC11, ARHGEF38, ZNF93, IL17D, MRPL42, HTR5A, ATP5MC1,
ADCY3, MECR, TMEM222, E2F7, PSMD7, TNKS2-DT, HP1BP3, BIN1, RPS24, RECQL, SEPSECS, CFAP54, HAVCR2, CBFA2T2, ENSG00000259164, CENPK, MTG1, MRNIP-DT, MRPL12, TRIB3, DNMT1, SLC35A3, SPINT2, ENSG00000264920, BECN1,
GBF1, GAPDH, AC135050.5, FYTTD1, RAB3IP, SRA1, CDCA5, ZNF219, EXOC5, ZNF823, ADAMTSL5, DNAJC27, TACC1, LTAP1, STK26, MALT1, NPEPPS, KCNB1, ENSG00000260498, KNTC1, GOLPH3L, SCARB2, GPN2, FKBP10, KLHL22,
FBXO33, ENSG00000267002, ITPKA, CLPX, TTC14-DT, RWDD1, LEF1-AS1, AC002456.1, EDF1, PCLAF, ORC4, AC008897.2, AC090912.1, PFKFB3, ENSG00000249345, TBC1D30, SKIC3, ENSG00000272172, IMPDH2, INO80E, NEURL1B, ARHGAP21, LOC124900339, WFDC2, RCCD1,
ENSG00000105889, POLR2I, CWC22, DNAJB4, SLC68A1, MAP3K15, AK3, ETNK1, ENSG00000273734, FBXO4, CGGBP1, LRRC49, TRAPPC1, SEPTIN7P2, SMARCC2, PCDH9, GET4, TMEM238L, NDUFV1-DT, TRAF6, THOC6, DTL, PKD2, ZNF41, FSIP1,
EXTL3, LRRCC1, MRPL18, SLK, DMWD, MBD1, MYB, MAP1A, RNF8, DPH6-DT, AL627171.1, RNASEH2B, PPA1, BMP8B, NDUFB1, ARSG, ENSG00000188185, POLR2J3-UPK3BL2, AC137590.2, SAMHD1, C2orf92, HENMT1, CYB5R5, MAN2A1, CSTF2,
FBXW7, SMARCAD1-DT, PRR3, HTD2, BLTP2, GDF5, RNF139-DT, CIB2, ESR2, ENSG00000268173, ARID2, HMSD, PTP4A3, AC010761.6, FASN, CCDC18, SLC10A7, PPIH, HOXA11-AS, ENSG00000271335, RIN2, MID1IP1, STYK1, RHBDD1, MEX3B,
SLC30A5, LYAR, DLST, ELAC1, GTPBP3, AC058791.1, DXO, YPEL3-DT, MBD5, ENSG00000164053, INTS6-AS1, BTF3P14, NSUN5, SURF6, FLII, AC132872.1, ENSG00000254762, KCNA2, ZNF213, AP001160.3, STX16-NPEPL1, ENSG00000234678, SNX15, PLK4, CRY1,
LINC00958, PPFIBP2, RNPS1, RHNO1, TSG101, SSR1, DNASE1, C6orf89, ABCC3, TIMM50, KIF21A, ENSG00000203761, ARHGEF7, ENSG00000234690, MEA1, PAXIP1-DT, EDRF1, RPS23, SLC7A6, CACNB4, STRIP2, AC008738.1, TYW1B, AIDA, MIR924HG,
SETDB1, HDGF, STARD5, WWTR1-AS1, ZNF211, R3HDM2, MIR3939, NUP205, SF3B2, WDR81, SPATS2, WAC, SWT1, EXO5, DNM1, LDAH, PCOLCE, AL356652.1, NFE2L1, SCAF1, IQCK, AC090607.5, SEC23B, GIGYF2, RPS15A,
WIZ, PPP2R2D, MCM8, DIS3L2, ESRP2, SYNJ2, ING1, SLC25A40, HSPA1B, GNAQ, LARGE1-AS1, CD101-AS1, ENSG00000262728, AMZ2P1, TIMMDC1, H2BC11, NGLY1, AC074044.1, AC084082.1, DMXL1, TBCCD1, AC118754.2, NAA20, RNF187, ADAM10,
TNFRSF21, TBC1D32, ENSG00000258677, UBQLN4, TAF1A, MIR210, ENSG00000273674, MCTP2, KCNQ1OT1, AC091965.1, SOX13, TTC27, NUDT16, GRK4, SEM1, GEMIN2, AOPEP, ENSG00000267280, SMIM10, TCF7L1, XRRA1, AC103724.3, MKI67, BX284668.6, ENSG00000196826,
EHD4, ZNF862, TENT5A, CADM1, ISOC1, PIGU, TRIM33, LRP8, CKAP4, ZNF670-ZNF695, COX18, GOLGA5, LOC105372321, GOLT1B, MICAL3, PPP1R3B, ENSG00000240429, ERI2, MXD3, LMNTD2, SEC24B, GXYLT1, MAX, RFX1, SNORD60,
TMCO6, AC012150.1, PCGF6, AC242426.3
